Compound: K 858
Species: Homo sapiens
Database: Probes & Drugs

Targets (9):
- APEX1 (apurinic/apyrimidinic endodeoxyribonuclease 1): biochemical pActivity 5.85
- BCHE (butyrylcholinesterase): biochemical pActivity 8.31
- BLM (BLM RecQ like helicase): biochemical pActivity 4.6
- KIF11 (kinesin family member 11): biochemical pActivity 5.99; cellular pActivity 5.89
- L3MBTL1 (L3MBTL histone methyl-lysine binding protein 1): biochemical pActivity 4.5
- LMNA (lamin A/C): biochemical pActivity 5.55
- POLB (DNA polymerase beta): biochemical pActivity 5.15
- RECQL (RecQ like helicase): biochemical pActivity 4.4
- TDP1 (tyrosyl-DNA phosphodiesterase 1): biochemical pActivity 4.4
